Dugbe virus (isolate ArD44313): curated Gene Ontology annotations
Source: UniProt-GOA
Evidence codes: EXP inferred from experiment; ISS sequence or structural similarity

cysteine-type deubiquitinase activity (molecular function, GO:0004843)
- L (RNA-directed RNA polymerase L): enables, EXP PMID:23345508

RNA-templated viral transcription (biological process, GO:0039696)
- L: involved in, ISS

negative stranded viral RNA replication (biological process, GO:0039689)
- L: involved in, ISS

host cell Golgi membrane (cellular component, GO:0044178)
- GP (Envelopment polyprotein): located in, ISS

host cell endoplasmic reticulum membrane (cellular component, GO:0044167)
- GP: located in, ISS

virion membrane (cellular component, GO:0055036)
- GP: located in, ISS
